Gene group: Hypocretin receptors (HCRTR)
Species: Homo sapiens
Database: HGNC gene groups
Identifier: HGNC group 228
Parent terms: subgroup of Peptide receptors

Members (2):
- HCRTR1 (hypocretin receptor 1)
- HCRTR2 (hypocretin receptor 2)
